Gene set: transcriptioncoupled
Species: Homo sapiens
Database: Harmonizome dataset GeneRIF Biological Term Annotations
Set type: biological term
Association: gene-biological term associations from literature-supported statements describing functions of genes
Measurement: association by literature curation

Genes (21):
- ATR (ATR checkpoint kinase)
- BRCA1 (BRCA1 DNA repair associated)
- BRCA2 (BRCA2 DNA repair associated)
- ERCC2 (ERCC excision repair 2, TFIIH core complex helicase subunit)
- ERCC6 (ERCC excision repair 6, chromatin remodeling factor)
- ERCC8 (ERCC excision repair 8, CSA ubiquitin ligase complex subunit)
- MLH1 (mutL homolog 1)
- MRE11 (MRE11 double strand break repair nuclease)
- MYB (MYB proto-oncogene, transcription factor)
- NBN (nibrin)
- NR2C2 (nuclear receptor subfamily 2 group C member 2)
- PAF1 (PAF1 component of Paf1/RNA polymerase II complex)
- POLH (DNA polymerase eta)
- POLR2A (RNA polymerase II subunit A)
- PRKDC (protein kinase, DNA-activated, catalytic subunit)
- RAD50 (RAD50 double strand break repair protein)
- RBM14 (RNA binding motif protein 14)
- TP53 (tumor protein p53)
- USP7 (ubiquitin specific peptidase 7)
- UVSSA (UV stimulated scaffold protein A)
- XAB2 (XPA binding protein 2)
